Organism: Sus scrofa
Source: Gene Ontology annotations
Aspect: biological process
Evidence codes: IEA electronic annotation

Genes annotated directly (1):
- NRIP1 (nuclear receptor interacting protein 1): involved in, IEA

GO term: ovarian follicle rupture
Disruption of theca cell layer releasing follicular fluid and/or the oocyte.
Identifier: GO:0001543
Parent terms: is a ovulation cycle process; part of ovulation from ovarian follicle
